acute inflammatory response to antigenic stimulus
Macaca mulatta, Gene Ontology annotations

An acute inflammatory response to an antigenic stimulus. An acute inflammatory response occurs within a matter of minutes or hours, and either resolves within a few days or becomes a chronic inflammatory response.

Identifier: GO:0002438
Parent terms: is a inflammatory response to antigenic stimulus; is a acute inflammatory response
Child terms with annotated genes: hypersensitivity (4)
Aspect: biological process
Evidence codes: IBA biological aspect of ancestor; IEA electronic annotation

Genes annotated directly (3):
- CD6 (CD6 molecule): involved in, IEA
- ELANE (elastase, neutrophil expressed): involved in, IBA
- ORM1 (orosomucoid 1): involved in, IBA

Further genes annotated to more specific terms (4):
- FCER1A (Fc epsilon receptor Ia)
- FCGR1A (Fc gamma receptor Ia)
- FCGR2A (Fc gamma receptor IIa)
- FCGR3 (Fc gamma receptor III)
